# Anemia, Hemolytic

Organism: Homo sapiens
Source: DisGeNET, all sources
Class: Disease or Syndrome

Score 0.3 or more (13):
- G6PD (glucose-6-phosphate dehydrogenase)
- TPI1 (triosephosphate isomerase 1)
- SLC4A1 (solute carrier family 4 member 1 (Diego blood group))
- GCLC (glutamate-cysteine ligase catalytic subunit)
- COL4A1 (collagen type IV alpha 1 chain)
- HMOX1 (heme oxygenase 1)
- ITPA (inosine triphosphatase)
- SPTB (spectrin beta, erythrocytic)
- GPI (glucose-6-phosphate isomerase)
- EPO (erythropoietin)
- GSR (glutathione-disulfide reductase)
- IFNA2 (interferon alpha 2)
- EIF2AK1 (eukaryotic translation initiation factor 2 alpha kinase 1)

Score 0.1 to 0.3 (59):
- A2M (alpha-2-macroglobulin)
- ALAS2 (5'-aminolevulinate synthase 2)
- UROS (uroporphyrinogen III synthase)
- ADAMTS13 (ADAM metallopeptidase with thrombospondin type 1 motif 13)
- NT5C3A (5'-nucleotidase, cytosolic IIIA)
- CD59 (CD59 molecule (CD59 blood group))
- HBA1 (hemoglobin subunit alpha 1)
- HBA2 (hemoglobin subunit alpha 2)
- PGK1 (phosphoglycerate kinase 1)
- SPTA1 (spectrin alpha, erythrocytic 1)
- ANK1 (ankyrin 1)
- CD40LG (CD40 ligand)
- GSS (glutathione synthetase)
- HBB (hemoglobin subunit beta)
- KRAS (KRas proto-oncogene, GTPase)
- RHAG (Rh associated glycoprotein)
- SLC2A1 (solute carrier family 2 member 1)
- AK1 (adenylate kinase 1)
- ALAD (aminolevulinate dehydratase)
- ATP7B (ATPase copper transporting beta)
- CD19 (CD19 molecule)
- MS4A1 (membrane spanning 4-domains A1)
- CD81 (CD81 molecule)
- CR2 (complement C3d receptor 2)
- CTLA4 (cytotoxic T-lymphocyte associated protein 4)
- DNASE1 (deoxyribonuclease 1)
- EPB41 (erythrocyte membrane protein band 4.1)
- EPB42 (erythrocyte membrane protein band 4.2)
- FCGR2A (Fc gamma receptor IIa)
- FCGR2B (Fc gamma receptor IIb)
- FECH (ferrochelatase)
- GALT (galactose-1-phosphate uridylyltransferase)
- GATA1 (GATA binding protein 1)
- GP1BA (glycoprotein Ib platelet subunit alpha)
- HLA-DRB1 (major histocompatibility complex, class II, DR beta 1)
- KCNN4 (potassium calcium-activated channel subfamily N member 4)
- LCAT (lecithin-cholesterol acyltransferase)
- NFKB1 (nuclear factor kappa B subunit 1)
- NFKB2 (nuclear factor kappa B subunit 2)
- NRAS (NRAS proto-oncogene, GTPase)
- PFKM (phosphofructokinase, muscle)
- PGM3 (phosphoglucomutase 3)
- PIGA (phosphatidylinositol glycan anchor biosynthesis class A)
- PRKCD (protein kinase C delta)
- UROD (uroporphyrinogen decarboxylase)
- KDM6A (lysine demethylase 6A)
- WAS (WASP actin nucleation promoting factor)
- WIPF1 (WAS/WASL interacting protein family member 1)
- KMT2D (lysine methyltransferase 2D)
- TNFSF12 (TNF superfamily member 12)
- TREX1 (three prime repair exonuclease 1)
- TNFRSF13B (TNF receptor superfamily member 13B)
- PTPN22 (protein tyrosine phosphatase non-receptor type 22)
- LAT (linker for activation of T cells)
- ICOS (inducible T cell costimulator)
- PIGT (phosphatidylinositol glycan anchor biosynthesis class T)
- BTNL2 (butyrophilin like 2)
- TNFRSF13C (TNF receptor superfamily member 13C)
- ATP11C (ATPase phospholipid transporting 11C (ATP11C blood group))

Score below 0.1, mostly text-mined (82):
CFH PKLR KLF1 HFE ADA CP PRDX2 UGT1A1 HAMP RN7SL263P GCLM UBL4A H6PD PIEZO1 DHS ABO ACR ADD2 ALDH9A1 ALDOA TNFRSF17 BRCA2 C3 CD247 CD47
CRYZ CD55 DECR1 ATN1 DMTN F2 F3 FANCD2 FBP1 FCGR3A FLNA FOLR1 FOLR2 HBG2 HK1 HP MT-CO2 MTHFR PRDX1 PSEN1 PTGS2 RPS19 S100A8 SLC6A3 TRIM21
TFRC TRV-AAC1-4 SLC35A2 UGCG UGT1A VWF ECB2 CDR3 SMARCA5 FUBP1 HEPH BTG3 SMUG1 DNAAF9 IL37 HPGDS FOXP3 RAB14 IL17D MYDGF ABCG8 MED25 KRT88P SLCO6A1 SIRPA
SLEH1 IL27 IFNL3 GSTK1 MIR144 MIR451A MTCO2P12

UMLS: C0002878
